GO term: 11-beta-hydroxysteroid dehydrogenase (NADP+) activity
Species: Homo sapiens
Database: Gene Ontology annotations
Description: Catalysis of the reaction: an 11-beta-hydroxysteroid + NADP+ = an 11-oxosteroid + NADPH + H+.
Identifier: GO:0070524
Parent terms: is a steroid dehydrogenase activity, acting on the CH-OH group of donors, NAD or NADP as acceptor
Child terms with annotated genes: cortisol dehydrogenase (NADP+) activity (2)
Aspect: molecular function
Evidence codes: IBA biological aspect of ancestor; IDA direct assay; IEA electronic annotation

Genes annotated directly (1):
- HSD11B1 (hydroxysteroid 11-beta dehydrogenase 1): enables, IDA PMID:10497248; IDA PMID:15152005; IDA PMID:17070044; IDA PMID:17919905; 2 more

Further genes annotated to more specific terms (1):
- HSD11B1L (hydroxysteroid 11-beta dehydrogenase 1 like)
